Organism: Mus musculus
Source: Enrichr library Azimuth 2023
Set type: marker genes of a cell type
Resource: https://azimuth.hubmapconsortium.org/

Genes (9):
- Slc35d3 (solute carrier family 35, member D3)
- Npy (neuropeptide Y)
- Reln (reelin)
- Lamp5 (lysosomal-associated membrane protein family, member 5)
- Fgf13 (fibroblast growth factor 13)
- Nxph1 (neurexophilin 1)
- Ndst3 (N-deacetylase/N-sulfotransferase (heparan glucosaminyl) 3)
- Rims1 (regulating synaptic membrane exocytosis 1)
- Ptprm (protein tyrosine phosphatase receptor type M)

Gene set: Mouse Motor Cortex-cluster-Lamp5+ Slc35d3+ GABAergic Neuron
